# myeloid leukemia associated with Down Syndrome

Organism: Caenorhabditis elegans
Source: Alliance of Genome Resources disease annotations
Evidence codes: IEA electronic annotation

An acute megakaryocytic leukemia occurring in children with Down syndrome and that has material basis in mutation in the GATA1 gene.

Associated genes (1):
- elt-1 (GATA-type domain-containing protein;Transcription factor elt-1): implicated via orthology, IEA based on GATA1 (Hsa)

Identifier: DOID:0080798
Synonyms: ACUTE MEGAKARYOBLASTIC LEUKEMIA IN DOWN SYNDROME; megakaryoblastic leukemia of Down syndrome
Parent terms: is a Down syndrome; is a syndrome; is a acute megakaryocytic leukemia
